Organism: Mus musculus
Source: miEAA, GO Annotations indirect mature

microRNAs (38):
- mmu-miR-10a-5p
- mmu-miR-10b-5p
- mmu-miR-124-3p
- mmu-miR-129-5p
- mmu-miR-136-5p
- mmu-miR-142a-3p
- mmu-miR-1b-3p
- mmu-miR-212-3p
- mmu-miR-216a-5p
- mmu-miR-216b-5p
- mmu-miR-290a-5p
- mmu-miR-292a-5p
- mmu-miR-3100-3p
- mmu-miR-324-3p
- mmu-miR-328-3p
- mmu-miR-339-5p
- mmu-miR-342-3p
- mmu-miR-3572-3p
- mmu-miR-377-3p
- mmu-miR-466d-5p
- mmu-miR-466f
- mmu-miR-466f-3p
- mmu-miR-466f-5p
- mmu-miR-466i-5p
- mmu-miR-466k
- mmu-miR-466l-3p
- mmu-miR-466l-5p
- mmu-miR-466q
- mmu-miR-467f
- mmu-miR-5098
- mmu-miR-542-3p
- mmu-miR-590-3p
- mmu-miR-669c-3p
- mmu-miR-672-3p
- mmu-miR-686
- mmu-miR-696
- mmu-miR-704
- mmu-miR-706

microRNA set: V(D)J recombination (GO:0033151)
